autosomal recessive nonsyndromic deafness 84A
Rattus norvegicus, Rat Genome Database disease ontology annotations

An autosomal recessive nonsyndromic deafness that is characterized by prelingual onset with moderate to profound, progressive hearing loss and has material basis in mutation in the PTPRQ gene on chromosome 12q21.

Identifier: DOID:0110529
Synonyms: autosomal recessive deafness 84; autosomal recessive deafness 84A; AUTOSOMAL RECESSIVE NONSYNDROMIC HEARING LOSS 84A; DEAFNESS, AUTOSOMAL RECESSIVE 84A, WITH VESTIBULAR DYSFUNCTION; DFNB84; DFNB84A
Parent terms: is a autosomal recessive nonsyndromic deafness
Evidence codes: ISO sequence orthology

Genes annotated directly (1):
- Ptprq (protein tyrosine phosphatase, receptor type, Q): ISO from OMIM; ISO from ClinVar PMID:20346435
